BTN3A3 (Homo sapiens): relations recorded in curated interaction databases

BTN3A3 interacts with ARL8B (IntAct/BioGRID) [PMID 21988832]; BTN3A1 (IntAct/BioGRID) [PMID 29339503, 33961781]; BTN3A2 (IntAct/BioGRID) [PMID 26186194, 28514442, 33961781]; CA9 (BioGRID) [PMID 28692057]; CKAP5 (BioGRID) [PMID 33961781]; CTSL (IntAct/BioGRID) [PMID 21988832]; DPY19L1 (BioGRID) [PMID 33961781]; EMD (BioGRID) [PMID 34079125]; HLA-A (HPRD) [PMID 8617928]; HSD17B11 (BioGRID) [PMID 34079125]; MCOLN3 (IntAct/BioGRID) [PMID 28514442, 33961781]; ODR4 (BioGRID) [PMID 33961781]; OTULINL (BioGRID) [PMID 31056421]; RAB11B (BioGRID) [PMID 33961781]; RAB13 (BioGRID) [PMID 33961781]; RPN1 (BioGRID) [PMID 34079125]; RPN2 (BioGRID) [PMID 34079125]; SEC61B (BioGRID) [PMID 32788342, 34079125]; SEC62 (BioGRID) [PMID 34079125]; TMT1A (BioGRID) [PMID 34079125]; TOMM40 (BioGRID) [PMID 33961781]; TRIM11 (IntAct/BioGRID) [PMID 28514442, 33961781]; TRIM68 (BioGRID) [PMID 33961781]; UFSP2 (BioGRID) [PMID 33961781].